# Opioid proopiomelanocortin pathway

Organism: Homo sapiens
Source: Harmonizome dataset PANTHER Pathways
Set type: pathway
Association: protein-pathway associations from curated pathways
Measurement: association by literature curation

Genes (16):
ADCY2, ADCY7, GNAI1, GNAI2, GNAI3, GNAO1, OPRD1, POMC, SNAP23, SNAP25, SNAP29, STX3, VAMP1, VAMP2, VAMP3, VAMP8

Link: http://www.pantherdb.org/pathway/pathDetail.do?clsAccession=P05917
